Transcription factor: Pou5f1 (POU domain, class 5, transcription factor 1)
Organism: Mus musculus
Source: TFLink, small-scale evidence

Targets (26):
- Nr0b1 (nuclear receptor subfamily 0, group B, member 1): chromatin immunoprecipitation assay, inferred by curator [GTRD, TRRUST]; PMID 29087512, 27924024, 18471437
- Zfp819 (zinc finger protein 819): chromatin immunoprecipitation assay, inferred by curator [GTRD, TRRUST]; inferred by curator [TRRUST]; PMID 29087512, 27924024, 23954693; chromatin immunoprecipitation assay, inferred by curator [GTRD, TRRUST]; inferred by curator [TRRUST]; PMID 29087512, 27924024, 23954693
- Eed (embryonic ectoderm development): chromatin immunoprecipitation assay, inferred by curator [GTRD, TRRUST]; PMID 27924024, 29087512, 18201968
- Rif1 (replication timing regulatory factor 1): chromatin immunoprecipitation assay, inferred by curator [GTRD, TRRUST]; PMID 25569105, 29087512, 27924024
- Cdx2 (caudal type homeobox 2): chromatin immunoprecipitation assay, inferred by curator [GTRD, TRRUST]; PMID 29087512, 27924024, 23743205
- Kif2a (kinesin family member 2A): chromatin immunoprecipitation assay, inferred by curator [GTRD, TRRUST]; PMID 19951688, 29087512, 27924024
- Utf1 (undifferentiated embryonic cell transcription factor 1): chromatin immunoprecipitation assay, inferred by curator [GTRD, TRRUST]; PMID 15923625, 29087512, 27924024, 10409735
- Sox2 (SRY (sex determining region Y)-box 2): inferred by curator [TRRUST]; PMID 18238855, 17324942, 15988017, 16541131, 29087512
- Prdm9 (PR domain containing 9): chromatin immunoprecipitation assay, inferred by curator [GTRD, TRRUST]; PMID 8143853, 29087512, 27924024
- Lefty1 (left right determination factor 1): chromatin immunoprecipitation assay, inferred by curator [GTRD, TRRUST]; PMID 16954384, 29087512, 27924024
- Fgf4 (fibroblast growth factor 4): chromatin immunoprecipitation assay, inferred by curator [GTRD, TRRUST]; PMID 29087512, 27924024, 14988001, 7590241
- Tpt1 (tumor protein, translationally-controlled 1): chromatin immunoprecipitation assay, inferred by curator [GTRD, TRRUST]; PMID 19968627, 29087512, 27924024
- Tet2 (tet methylcytosine dioxygenase 2): chromatin immunoprecipitation assay, inferred by curator [GTRD, TRRUST]; PMID 29087512, 27924024, 23254757
- Sema6a (sema domain, transmembrane domain (TM), and cytoplasmic domain, (semaphorin) 6A): chromatin immunoprecipitation assay, inferred by curator [GTRD, TRRUST]; PMID 29087512, 27924024, 17671748
- Stk40 (serine/threonine kinase 40): chromatin immunoprecipitation assay, inferred by curator [GTRD, TRRUST]; PMID 29087512, 27924024, 20080709
- Klf2 (Kruppel-like transcription factor 2 (lung)): chromatin immunoprecipitation assay, inferred by curator [GTRD, TRRUST]; PMID 19951688, 29087512, 27924024
- Fgf8 (fibroblast growth factor 8): chromatin immunoprecipitation assay, inferred by curator [GTRD, TRRUST]; PMID 29087512, 27924024, 15580630
- Nanog (Nanog homeobox): chromatin immunoprecipitation assay, inferred by curator [GTRD, ORegAnno, PAZAR, TRRUST]; PMID 22787153, 19528230, 19816951, 26578589, 16541131, 15860457 and 6 more
- Hmgb2 (high mobility group box 2): chromatin immunoprecipitation assay, inferred by curator [GTRD, TRED]; PMID 27924024, 17202159
- Mesp1 (mesoderm posterior 1): chromatin immunoprecipitation assay, inferred by curator [GTRD, TRRUST]; PMID 29087512, 27924024, 23417899
- Gata6 (GATA binding protein 6): chromatin immunoprecipitation assay, inferred by curator [GTRD, TRRUST]; PMID 29087512, 27924024, 14990861
- Cdkn1a (cyclin dependent kinase inhibitor 1A): chromatin immunoprecipitation assay, inferred by curator [GTRD, TRRUST]; PMID 19968627, 29087512, 27924024, 22480685
- Myod1 (myogenic differentiation 1): chromatin immunoprecipitation assay, inferred by curator [GTRD, TRRUST]; PMID 21425413, 29087512, 27924024
- Pou5f1 (POU domain, class 5, transcription factor 1): chromatin immunoprecipitation assay, inferred by curator [GTRD, ORegAnno, PAZAR, TRRUST]; PMID 15557334, 26578589, 15988017, 18971253, 27924024, 29087512
- Pax2 (paired box 2): inferred by curator [TRRUST]; PMID 29087512, 15580630
- Zfp42 (zinc finger protein 42): inferred by curator [TRRUST]; PMID 7945330, 29087512
